# increased plasma cell number

Organism: Mus musculus
Source: Mouse Genome Informatics, Mammalian Phenotype annotations of single-gene genotypes

greater number of terminally differentiated, post-mitotic, short-lived cells of the B cell lineage devoted to producing large amounts of immunoglobulin

Genes whose perturbation gives this phenotype (42):
- Arpc1b (actin related protein 2/3 complex, subunit 1B): Arpc1b<tm1a(EUCOMM)Wtsi>/Arpc1b<tm1a(EUCOMM)Wtsi>
- Cd209a (CD209a antigen): Cd209a<tm1.1Cfg>/Cd209a<tm1.1Cfg> PMID:23118208
- Cebpe (CCAAT/enhancer binding protein epsilon): Cebpe<tm1Kgx>/Cebpe<tm1Kgx> PMID:9371821
- Cog6 (component of oligomeric golgi complex 6): Cog6<tm1a(EUCOMM)Wtsi>/Cog6<tm1a(EUCOMM)Wtsi>
- Cttnbp2 (cortactin binding protein 2): Cttnbp2<tm1b(KOMP)Wtsi>/Cttnbp2<tm1b(KOMP)Wtsi>
- Dph6 (diphthamine biosynthesis 6): Dph6<tm1a(KOMP)Wtsi>/Dph6<tm1a(KOMP)Wtsi>
- Efhd2 (EF hand domain containing 2): Efhd2<tm1(KOMP)Vlcg>/Efhd2<tm1(KOMP)Vlcg> PMID:25092375
- Esr1 (estrogen receptor 1 (alpha)): Esr1<tm1Ksk>/Esr1<tm1Ksk> PMID:14745006
- Ets1 (Ets proto-oncogene 1, transcription factor): Ets1<tm2Jml>/Ets1<tm2Jml> PMID:9806641
- Fas (Fas cell surface death receptor): Fas<lpr>/Fas<lpr> PMID:17073941
- Fasl (Fas ligand): Fasl<tm1.1Cgm>/Fasl<tm1.1Cgm> PMID:20971954
- Fbn1 (fibrillin 1): Fbn1<tm2.1Hcd>/Fbn1<+> PMID:24107997; Fbn1<tm3.1Hcd>/Fbn1<+> PMID:24107997
- Fen1 (flap structure specific endonuclease 1): Fen1<tm3.1Bhsh>/Fen1<tm3.1Bhsh> PMID:17589521; Fen1<tm3.1Bhsh>/Fen1<+> PMID:17589521
- Gm40600 (predicted gene, 40600): Gm40600<em1Cya>/Gm40600<em1Cya> PMID:33987830
- Icos (inducible T cell co-stimulator): Icos<tm1Dgry>/Icos<tm1Dgry> PMID:17549732
- Ifih1 (interferon induced with helicase C domain 1): Ifih1<Rgsc422>/Ifih1<+> PMID:24530055
- Igh-7 (immunoglobulin heavy chain 7 (heavy chain of IgE)): Igh-7<tm1Gach>/Igh-7<tm1Gach> PMID:18925577
- Igha (immunoglobulin heavy constant alpha): Igha<tm1(Myc)Janz>/Igha<+> PMID:15199411
- Ighg1 (immunoglobulin heavy constant gamma 1 (G1m marker)): Ighg1<em1Wliu>/Ighg1<em1Wliu> PMID:30287618
- Ighm (immunoglobulin heavy constant mu): Ighm<tm1.1(IGH-2)Cog>/Ighm<tm1.1(IGH-2)Cog> PMID:20133609
- Igk-J (immunoglobulin kappa chain, joining region): Igk-J<tm1Cog>/Igk-J<tm1.1Cog> PMID:16682638
- Il10 (interleukin 10): Il10<tm1.1Roer>/Il10<tm1.1Roer> PMID:19620304
- Il2 (interleukin 2): Il2<tm1Hor>/Il2<tm1Hor> PMID:7489743
- Il2rb (interleukin 2 receptor, beta chain): Il2rb<tm1Mak>/Il2rb<tm1Mak> PMID:7770771
- Jak1 (Janus kinase 1): Jak1<M1Mhda>/Jak1<+> PMID:23791841
- Lat (linker for activation of T cells): Lat<tm1.1Mal>/Lat<tm1.1Mal> PMID:16887989
- Lilrb4a (leukocyte immunoglobulin-like receptor, subfamily B, member 4A): Lilrb4a<tm1Eol>/Lilrb4a<tm1Eol> PMID:17761953
- Lyn (Lyn proto-oncogene, Src family tyrosine kinase): Lyn<tm1Sor>/Lyn<tm1Sor> PMID:23940344
- Madcam1 (mucosal vascular addressin cell adhesion molecule 1): Madcam1<tm1.2Nwag>/Madcam1<tm1.2Nwag> PMID:19450594
- Mirc11: Mirc11<tm1Rdhl>/Mirc11<tm1Rdhl> PMID:27084569
- Pld4 (phospholipase D family member 4): Pld4<thss>/Pld4<thss> PMID:30679154
- Prkdc (protein kinase, DNA activated, catalytic polypeptide): Prkdc<hanky>/Prkdc<hanky>
- Ptpn6 (protein tyrosine phosphatase, non-receptor type 6): Ptpn6<me-v>/Ptpn6<me-v> PMID:3891855
- Ptprc (protein tyrosine phosphatase receptor type C): Ptprc<tm1Weis>/Ptprc<tm1Weis> PMID:19299707
- Rasgrp1 (RAS guanyl releasing protein 1): Rasgrp1<tm1Jstn>/Rasgrp1<tm1Jstn> PMID:16301621
- Rassf5 (Ras association (RalGDS/AF-6) domain family member 5): Rassf5<tm1Kina>/Rassf5<tm1Kina> PMID:21194982
- Tank (TRAF family member-associated Nf-kappa B activator): Tank<tm1Aki>/Tank<tm1Aki> PMID:19668221
- Tlr7 (toll-like receptor 7): Tlr7<em2Anu>/Tlr7<em2Anu> PMID:35477763; Tlr7<em2Anu>/Tlr7<+> PMID:35477763
- Tnip1 (TNFAIP3 interacting protein 1): Tnip1<tm1.1Pcoh>/Tnip1<tm1.1Pcoh> PMID:21606507
- Trex1 (three prime repair exonuclease 1): Trex1<tm1.1Fwpe>/Trex1<tm1.1Fwpe> PMID:25848017
- Was (Wiskott-Aldrich syndrome): Was<tm1Sbs>/Was<tm1Sbs> PMID:22302739; Was<tm1Sbs>/Y PMID:22302739
- Zc3h12a (zinc finger CCCH type containing 12A): Zc3h12a<tm1Aki>/Zc3h12a<tm1Aki> PMID:19322177

Identifier: MP:0008097
Synonyms: plasma cell hyperplasia
Parent terms: is a abnormal plasma cell number; is a increased mature B cell number
